Compound: JNJ-28312141
Species: Homo sapiens
Database: Probes & Drugs

Targets (13):
- NTRK3 (neurotrophic receptor tyrosine kinase 3): inhibitor
- BMPR2 (bone morphogenetic protein receptor type 2): biochemical pActivity 6.51
- RIOK3 (RIO kinase 3): biochemical pActivity 5.7
- PDGFRA (platelet derived growth factor receptor alpha): biochemical pActivity 6.73
- LCK (LCK proto-oncogene, Src family tyrosine kinase): inhibitor; biochemical pActivity 7.06; cellular pActivity 5.41
- NTRK1 (neurotrophic receptor tyrosine kinase 1): inhibitor; biochemical pActivity 7.82; cellular pActivity 6.82
- FLT3 (fms related receptor tyrosine kinase 3): inhibitor; biochemical pActivity 7.52; cellular pActivity 7.68
- CSF1R (colony stimulating factor 1 receptor): inhibitor; biochemical pActivity 8.82
- RIPK1 (receptor interacting serine/threonine kinase 1): biochemical pActivity 6.62
- KIT (KIT proto-oncogene, receptor tyrosine kinase): inhibitor; biochemical pActivity 8.3; cellular pActivity 7.39
- DLK1 (delta like non-canonical Notch ligand 1): biochemical pActivity 6.48
- AXL (AXL receptor tyrosine kinase): biochemical pActivity 7.92; cellular pActivity 5.58
- CYP3A4 (cytochrome P450 family 3 subfamily A member 4): biochemical pActivity 5.32
